Gene set: HEL
Species: Homo sapiens
Database: Harmonizome dataset COSMIC Cell Line Gene CNV Profiles
Description: Human erythroleukemia, established from the peripheral blood of a 30-year-old man with erythroleukemia (AML M6) in relapse (after treatment for Hodgkin's disease) in 1980; cells were described to be capable of spontaneous and induced globin synthesis. (BRENDA Tissue and Enzyme Source Ontology, BTO_0000565)
Set type: cell line
Association: gene-cell line associations by copy number variation of gene across cell lines
Measurement: copy number variation by microarray

High copy number (25):
- LOC100506422
- TUSC1 (tumor suppressor candidate 1)
- MIR101-2 (microRNA 101-2)
- INSL6 (insulin like 6)
- JAK2 (Janus kinase 2)
- SLC1A1 (solute carrier family 1 member 1)
- RCL1 (RNA terminal phosphate cyclase like 1)
- INSL4 (insulin like 4)
- CDC37L1 (cell division cycle 37 like 1, HSP90 cochaperone)
- PLPP6 (phospholipid phosphatase 6)
- RLN2 (relaxin 2)
- RLN1 (relaxin 1)
- SPATA6L (spermatogenesis associated 6 like)
- AK3 (adenylate kinase 3)
- LURAP1L (leucine rich adaptor protein 1 like)
- PDCD1LG2 (programmed cell death 1 ligand 2)
- CD274 (CD274 molecule)
- TYRP1 (tyrosinase related protein 1)
- MPDZ (multiple PDZ domain crumbs cell polarity complex component)
- RANBP6 (RAN binding protein 6)
- MIR4665 (microRNA 4665)
- PLGRKT (plasminogen receptor with a C-terminal lysine)
- BRD10 (bromodomain containing 10)
- ERMP1 (endoplasmic reticulum metallopeptidase 1)
- MLANA (melan-A)

Low copy number (32):
- MEF2C (myocyte enhancer factor 2C)
- FOXD4 (forkhead box D4)
- ZNG1A (Zn regulated GTPase metalloprotein activator 1A)
- DMRT2 (doublesex and mab-3 related transcription factor 2)
- LOC727924
- DMRT3 (doublesex and mab-3 related transcription factor 3)
- DOCK8 (dedicator of cytokinesis 8)
- DOCK8-AS1 (DOCK8 antisense RNA 1)
- DMRT1 (doublesex and mab-3 related transcription factor 1)
- KANK1 (KN motif and ankyrin repeat domains 1)
- FOCAD (focadhesin)
- HACD4 (3-hydroxyacyl-CoA dehydratase 4)
- IFNB1 (interferon beta 1)
- IFNW1 (interferon omega 1)
- IZUMO3 (IZUMO family member 3)
- IFNA21 (interferon alpha 21)
- IFNA4 (interferon alpha 4)
- IFNA16 (interferon alpha 16)
- IFNA17 (interferon alpha 17)
- IFNA14 (interferon alpha 14)
- IFNA10 (interferon alpha 10)
- IFNA7 (interferon alpha 7)
- IFNA22P (interferon alpha 22, pseudogene)
- IFNA5 (interferon alpha 5)
- ELAVL2 (ELAV like RNA binding protein 2)
- KLHL9 (kelch like family member 9)
- IFNA6 (interferon alpha 6)
- IFNA13 (interferon alpha 13)
- IFNA2 (interferon alpha 2)
- IFNA8 (interferon alpha 8)
- IFNA1 (interferon alpha 1)
- IFNE (interferon epsilon)
